# GOCC_ENDOPLASMIC_RETICULUM_TRANS_GOLGI_NETWORK_MEMBRANE_CONTACT_SITE

Organism: Mus musculus
Source: MSigDB 2026.2.Mm, GO cellular component

endoplasmic reticulum-trans-Golgi network membrane contact site

Members (7):
Cert1, Osbp, Osbpl10, Osbpl11, Osbpl9, Vapa, Vapb

Exact source: GO:0160258
